Set: regulation of glucose import
Species: Homo sapiens
Database: Harmonizome dataset GO Biological Process Annotations 2015
Description: Any process that modulates the frequency, rate or extent of the import of the hexose monosaccharide glucose into a cell or organelle. (Gene Ontology, GO_0046324)
Link: http://amigo.geneontology.org/amigo/term/GO:0046324
Set type: biological process

Genes (52):
- ADIPOQ (adiponectin, C1Q and collagen domain containing)
- ADIPOR2 (adiponectin receptor 2)
- AKT1 (AKT serine/threonine kinase 1)
- AKT2 (AKT serine/threonine kinase 2)
- APPL1 (adaptor protein, phosphotyrosine interacting with PH domain and leucine zipper 1)
- ARPP19 (cAMP regulated phosphoprotein 19)
- ASPSCR1 (ASPSCR1 tether for SLC2A4, UBX domain containing)
- C1QTNF12 (C1q and TNF related 12)
- C1QTNF2 (C1q and TNF related 2)
- C2CD5 (C2 calcium dependent domain containing 5)
- CAPN10 (calpain 10)
- CLTCL1 (clathrin heavy chain like 1)
- CREBL2 (cAMP responsive element binding protein like 2)
- ENPP1 (ectonucleotide pyrophosphatase/phosphodiesterase 1)
- FFAR3 (free fatty acid receptor 3)
- FGF19 (fibroblast growth factor 19)
- FGF21 (fibroblast growth factor 21)
- GPC3 (glypican 3)
- GRB10 (growth factor receptor bound protein 10)
- GSK3A (glycogen synthase kinase 3 alpha)
- HK2 (hexokinase 2)
- IGF1 (insulin like growth factor 1)
- INS (insulin)
- INSR (insulin receptor)
- IRS1 (insulin receptor substrate 1)
- IRS2 (insulin receptor substrate 2)
- ITLN1 (intelectin 1)
- LMBRD1 (LMBR1 domain containing 1)
- MZB1 (marginal zone B and B1 cell specific protein)
- NGFR (nerve growth factor receptor)
- OGA (O-GlcNAcase)
- OSTN (osteocrin)
- PEA15 (proliferation and apoptosis adaptor protein 15)
- PID1 (phosphotyrosine interaction domain containing 1)
- PIK3R1 (phosphoinositide-3-kinase regulatory subunit 1)
- PRKAA1 (protein kinase AMP-activated catalytic subunit alpha 1)
- PRKAG2 (protein kinase AMP-activated non-catalytic subunit gamma 2)
- PRKCA (protein kinase C alpha)
- PRKCI (protein kinase C iota)
- PRKCZ (protein kinase C zeta)
- PTH (parathyroid hormone)
- PTPN11 (protein tyrosine phosphatase non-receptor type 11)
- RARRES2 (retinoic acid receptor responder 2)
- REPIN1 (replication initiator 1)
- RHOQ (ras homolog family member Q)
- RPS6KB1 (ribosomal protein S6 kinase B1)
- RTN2 (reticulon 2)
- SELENOS (selenoprotein S)
- SLC1A2 (solute carrier family 1 member 2)
- SLC25A27 (solute carrier family 25 member 27)
- SORBS1 (sorbin and SH3 domain containing 1)
- TNF (tumor necrosis factor)
